DGIdb Drug Targets 2026
Organism: Homo sapiens
Source: Harmonizome
Sets of proteins targeted by drugs by data aggregation

## OXAPIUM
Genes: KAT2A

## MEDRONIC ACID
Genes: CA1, KDM4E, BAZ2B, EHMT2

## PLIXORAFENIB
Genes: FBXW7, BRAF, RAF1, NRAS

## AS16
Genes: ADORA2B

## TERLIPRESSIN
Genes: AVPR1B, AVPR1A, AVPR2

## PRALIDOXIME CATION
Genes: ACHE

## ACEBUTOLOL
An ether that is the 2-acetyl-4-(butanoylamino)phenyl ether of the primary hydroxy group of 3-(propan-2-ylamino)propane-1,2-diol. (Chemical Entities of Biological Interest Ontology, CHEBI_2379)
Genes: GRK4, ADRB1, GRK5, ADRA2C

## FEPRAZONE
Genes: HSPB1, GMNN, VDR, NFE2L2, AR

## NAVTEMADLIN
Genes: MDM2, NR1I2, BRAF, TP53, CYP3A4

## LARTESERTIB
Genes: PRKDC, ATM

## SPIRAPRIL
Genes: ACE

## DPCPX
An oxopurine that is 7H-xanthine substituted at positions 1 and 3 by propyl groups and at position 8 by a cyclohexyl group. (Chemical Entities of Biological Interest Ontology, CHEBI_73282)
Genes: ADORA2B, ADORA1, ADORA3, ADORA2A, CYP1A2

## ASCIMINIB
Genes: ABL1, BCR

## CERALASERTIB
Genes: ATR, FBXW7, ATM, IDH2, TP53, IDH1

## ESTRADIOL PROPIONATE
Genes: AR

## VALDECOXIB
Genes: BIRC5, PTGS2, PTGER2

## SULFACARBAMIDE
Genes: AR

## ESTRADIOL PHOSPHATE
Genes: AR

## APIOL
Genes: ALOX15, CYP3A4

## ENOBOSARM
Genes: AR

## GINGKOLIC ACID
Genes: UBA2, SAE1, ALOX15, USP1

## ISOSPAGLUMIC ACID
Genes: GRM3, TDP1, APEX1

## PRACTOLOL
Genes: ADRB1

## AMILOMOTIDE
Genes: APP

## HONOKIOL
A biphenyl that has formula C18H18O2. (Chemical Entities of Biological Interest Ontology, CHEBI_5759)
Genes: SLC5A7, ALOX5, RXRA, CNR2, GAA, ATXN2

## VALERENIC ACID
Genes: ALDH1A1

## TOZASERTIB LACTATE
Genes: LCK, AURKA, AURKB

## ZINTEROL
Genes: ADRB2

## ALCLOFENAC
An aromatic ether in which the ether oxygen links an allyl group to the 4-position of (3-chlorophenyl)acetic acid.A non-steroidal anti-inflammatory drug, it was withdrawn from the UK market in 1979 due to concerns with its association with vasculitis and rash. (Chemical Entities of Biological Interest Ontology, CHEBI_31183)
Genes: PTGS1, AR

## MONASTROL
A member of the class of thioureas that is 3,4-dihydropyrimidine-2(1)-thione substituted by a 3-hydroxyphenyl group at position 4, a methyl group at position 6 and a ethoxycarbonyl group at position 5. (Chemical Entities of Biological Interest Ontology, CHEBI_75382)
Genes: ALDH1A1, CYP2C19, CYP3A4

